Incretin Synthesis, Secretion, And Inactivation R-HSA-400508
Homo sapiens, Enrichr library Reactome 2022

Set type: genes taking part in a curated pathway
Resource: https://reactome.org/download-data

Genes (24):
- FFAR4 (free fatty acid receptor 4)
- GNG13 (G protein subunit gamma 13)
- SEC11A (SEC11 homolog A, signal peptidase complex subunit)
- CTNNB1 (catenin beta 1)
- SPCS2 (signal peptidase complex subunit 2)
- TCF7L2 (transcription factor 7 like 2)
- UCMA (upper zone of growth plate and cartilage matrix associated)
- SPCS3 (signal peptidase complex subunit 3)
- PCSK1 (proprotein convertase subtilisin/kexin type 1)
- C1QTNF1 (C1q and TNF related 1)
- PAX6 (paired box 6)
- DPP4 (dipeptidyl peptidase 4)
- GPR119 (G protein-coupled receptor 119)
- LEP (leptin)
- CDX2 (caudal type homeobox 2)
- ISL1 (ISL LIM homeobox 1)
- GNAT3 (G protein subunit alpha transducin 3)
- GATA4 (GATA binding protein 4)
- GNB1 (G protein subunit beta 1)
- GCG (glucagon)
- FFAR1 (free fatty acid receptor 1)
- SPCS1 (signal peptidase complex subunit 1)
- GNB3 (G protein subunit beta 3)
- SEC11C (SEC11 homolog C, signal peptidase complex subunit)
